# glutamate-cysteine ligase complex

Organism: Aspergillus nidulans FGSC A4
Source: Gene Ontology annotations
Aspect: cellular component
Evidence codes: IBA biological aspect of ancestor

An enzyme complex that catalyzes the ligation of L-glutamate to L-cysteine, forming gamma-L-glutamyl-L-cysteine.

Genes annotated directly (2):
- ANIA_02514 (putative gamma-cysteine synthetase regulatory subunit): part of, IBA
- ANIA_03150 (glutamate--cysteine ligase): part of, IBA

Identifier: GO:0017109
Synonyms: gamma-glutamylcysteine synthetase complex
Parent terms: is a catalytic complex; part of cytoplasm
